ZNF416 (zinc finger protein 416)
Homo sapiens, TransmiR v3, ChIP-seq

Level 1: binding at a predicted promoter (5):
hsa-mir-3648-2, hsa-mir-5087, hsa-mir-10396a, hsa-mir-12136, hsa-mir-8089

Level 2: binding at a promoter supported by high-throughput data (3):
- hsa-mir-1539
- hsa-mir-6866
- hsa-mir-937
